hydrolase activity, acting on acid anhydrides, in phosphorus-containing anhydrides
Aspergillus nidulans FGSC A4, Gene Ontology annotations

Catalysis of the hydrolysis of any acid anhydride which contains phosphorus.

Identifier: GO:0016818
Parent terms: is a hydrolase activity, acting on acid anhydrides
Child terms with annotated genes: pyrophosphatase activity (330); RNA NAD+-cap (NAD+-forming) hydrolase activity (1)
Aspect: molecular function
Further genes annotated only to more specific terms: 327
Evidence codes: IBA biological aspect of ancestor; IEA electronic annotation

Genes annotated directly (2):
- SCS3: enables, IBA; IEA
- ANIA_10636 (NUDIX hydrolase): enables, IBA

Genes annotated directly: enables, IEA (5):
ANIA_02256, rad5, ANIA_03822, chl1, ANIA_09436
